Disease: calvarial doughnut lesions with bone fragility
Species: Danio rerio
Database: Alliance of Genome Resources disease annotations
Description: An osteochondrodysplasia that is characterized by low bone mineral density, multiple spinal and peripheral fractures beginning in childhood, and sclerotic doughnut-shaped lesions in the cranial bones.
Identifier: DOID:0080721
Synonyms: calvarial doughnut lesions-bone fragility syndrome; calvarial doughnut lesions with bone fragility with or without spondylometaphyseal dysplasia; CDL; familial doughnut lesions of skull
Parent terms: is a osteochondrodysplasia
Evidence codes: IEA electronic annotation; TAS traceable author statement

Associated genes (2):
- sgms2b (sphingomyelin synthase 2b): implicated, TAS PMID:41143154 | implicated via orthology, IEA based on SGMS2 (Hsa)
- sgms2a (sphingomyelin synthase 2a): implicated via orthology, IEA based on SGMS2 (Hsa) | implicated, TAS PMID:41143154
